microRNA set: NONMMUG037022
Species: Mus musculus
Database: miEAA, NPInter precursor

microRNAs (3):
- mmu-mir-152
- mmu-mir-148a
- mmu-mir-148b
